Organism: Escherichia coli K-12
Source: Gene Ontology annotations
Aspect: biological process
Evidence codes: EXP inferred from experiment; IEA electronic annotation

Genes annotated directly (3):
- fryB (putative PTS enzyme IIB component FryB): involved in, IEA
- mngA (2-O-alpha-mannosyl-D-glycerate specific PTS enzyme II): involved in, IEA
- fucP (L-fucose:H(+) symporter): acts upstream of or within, EXP PMID:17159144

Further genes annotated to more specific terms (11):
- frwD (putative PTS enzyme IIB component FrwD)
- ptsA (putative PTS multiphosphoryl transfer protein PtsA)
- manX (mannose-specific PTS enzyme IIAB component)
- frvB (putative PTS enzyme IIBC component FrvB)
- frwC (putative PTS enzyme IIC component FrwC)
- manZ (mannose-specific PTS enzyme IID component)
- frwB (putative PTS enzyme IIB component FrwB)
- frvA (putative PTS enzyme IIA component FrvA)
- manY (mannose-specific PTS enzyme IIC component)
- fruB (fructose-specific PTS multiphosphoryl transfer protein FruB)
- fruA (fructose-specific PTS multiphosphoryl transfer protein FruA)

GO term: fructose transmembrane transport
The directed movement of fructose into, out of or within a cell, or between cells, by means of some agent such as a transporter or pore. Fructose exists in a open chain form or as a ring compound. D-fructose is the sweetest of the sugars and is found free in a large number of fruits and honey.
Identifier: GO:0015755
Parent terms: is a hexose transmembrane transport
Child terms with annotated genes: fructose import across plasma membrane (11)
